Relations of Homo sapiens C8B in curated interaction databases, through Pathway Commons

C8B interacts with C5 (IntAct/BioGRID/HPRD) [PMID 3624872, 30552328]; C6 (IntAct) [PMID 30552328]; C7 (IntAct) [PMID 30552328]; C8A (IntAct/HPRD) [PMID 10387094, 21454577, 30552328]; C8G (IntAct/HPRD) [PMID 10387094, 21454577, 30552328]; C9 (IntAct/HPRD) [PMID 3624872, 30552328]; CLU (BioGRID/HPRD) [PMID 8345200]; DPY19L3 (BioGRID) [PMID 33961781]; HHIPL1 (BioGRID) [PMID 33961781]; HNF1A (BIND) [PMID 14988562]; HNF4A (BIND) [PMID 14988562]; KDM1B (BioGRID) [PMID 33961781]; ONECUT1 (BIND) [PMID 14988562]; PAPSS2 (BioGRID) [PMID 33961781]; TGOLN2 (BioGRID) [PMID 35696571].
C8B is in a complex with C6 (IntAct) [PMID 14681455, 26489954, 26841837, 30552328, 34667172]; C7 (IntAct) [PMID 14681455, 26489954, 26841837, 30552328, 34667172]; C8A (IntAct) [PMID 14681455, 26489954, 26841837, 30552328, 34667172]; C8G (IntAct) [PMID 14681455, 26489954, 26841837, 30552328, 34667172]; C9 (IntAct) [PMID 14681455, 26489954, 26841837, 30552328, 34667172].